Organism: Danio rerio
Source: ZFIN single-gene phenotypes, by affected structure or process
Aspect: biological process

Genes whose perturbation gives this phenotype (1):
- nos1apa (nitric oxide synthase 1 (neuronal) adaptor protein a): (disrupted) WT + MO2-nos1apa ZDB-PUB-090807-12

Further genes annotated to more specific terms (14):
- cand1 (cullin associated and neddylation dissociated 1)
- chd2 (chromodomain helicase DNA binding protein 2)
- kcnh6a (potassium voltage-gated channel subfamily H member 6a)
- mcu (mitochondrial calcium uniporter)
- neurl1aa (neuralized E3 ubiquitin protein ligase 1Aa)
- pigu (phosphatidylinositol glycan anchor biosynthesis, class U)
- pkd2 (polycystic kidney disease 2)
- prrx1a (paired related homeobox 1a)
- scn1lab (sodium channel, voltage-gated, type I like, alpha b)
- slc4a3 (solute carrier family 4 member 3)
- spen (spen family transcriptional repressor)
- sv2a (synaptic vesicle glycoprotein 2A)
- tmem161b (transmembrane protein 161B)
- vcla (vinculin a)

Phenotype: action potential
A process in which membrane potential cycles through a depolarizing spike, triggered in response to depolarization above some threshold, followed by repolarization. This cycle is driven by the flow of ions through various voltage gated channels with different thresholds and ion specificities.
Identifier: GO:0001508
Parent terms: is a regulation of membrane potential
Child terms with annotated genes: neuronal action potential (3); cardiac muscle cell action potential (10); membrane repolarization during action potential (1); action potential propagation (1); action potential initiation (1)
